# fourth pharyngeal arch hypoplasia

Organism: Mus musculus
Source: Mouse Genome Informatics, Mammalian Phenotype annotations of single-gene genotypes

decrease in the number of normal cells in normal arrangement in the fourth pharyngeal arch, typically resulting in decreased size

Genes whose perturbation gives this phenotype (2):
- Baz1b (bromodomain adjacent to zinc finger domain, 1B): Baz1b<tm1Ska>/Baz1b<tm1Ska> PMID:19470456
- Tbx1 (T-box 1): Tbx1<tm1(Fgf8)Vite>/Tbx1<+> PMID:16696966

Identifier: MP:0013270
Synonyms: fourth branchial arch hypoplasia; hypoplastic fourth pharyngeal arch
Parent terms: is a pharyngeal arch hypoplasia; is a small fourth pharyngeal arch
